Organism: Homo sapiens
Source: Enrichr library Rummagene signatures
Set type: gene sets mined from supplementary tables of open-access papers
Resource: https://rummagene.com/

Labelled down (555):
ABCA8, ABCC2, ABCC4, ACADL, ACAP1, ACE2, ACTG2, ADAMDEC1, ADAMTS1, ADCY2, ADD3, ADGRF5, ADGRG2, ADGRG6, ADH1A, ADH1B, ADH1C, ADM, AKR1B10, AKR1B15, AKR1C1, AKR1C2, AKR1C3, AKR1C4, ALDH1A1,
ALDH1A3, AMD1, ANGPT1, ANGPTL4, ANK2, ANP32E, ANXA1, ANXA3, APBA2, APOD, APP, AQP1, ARHGAP25, ARL4C, ART3, ASS1, B3GNT3, BACE2, BAG2, BANK1, BBOX1, BCL11A, BCL11B, BCL2A1, BIN1,
BIN2, BIRC3, C1S, C3, C7, CA9, CALB2, CALD1, CALML5, CAPN6, CAV1, CAV2, CCL18, CCL19, CCL2, CCL20, CCL21, CCL3, CCL3L1, CCL3L3, CCL5, CCN1, CCN2, CCR2, CCR7,
CD19, CD2, CD24, CD247, CD27, CD37, CD38, CD3D, CD3G, CD48, CD52, CD69, CD7, CD79A, CD79B, CD96, CDH3, CDKN1C, CDKN2A, CFI, CH25H, CHAC1, CHI3L1, CHODL, CHRDL1,
CHRM3, CHST3, CHST7, CKAP2, CLCA2, CLCN4, CLDN1, CLDN8, CLEC10A, CLEC4A, CLIC3, CLIC4, COL14A1, COL4A2, COL9A3, CORO1A, COTL1, CR2, CRABP1, CRLF1, CRYAB, CSF2RA, CSGALNACT1, CSRP2, CTSC,
CTSW, CX3CL1, CXCL1, CXCL10, CXCL11, CXCL12, CXCL2, CXCL3, CXCL9, CYBA, CYP1B1, CYP26B1, CYP39A1, CYRIA, CYTIP, CYTL1, DCN, DEFB1, DEPP1, DKK1, DLK1, DLX5, DMD, DNAJB4, DNM3,
DOCK2, DPT, DSC2, DSC3, DSG3, DST, DTNB, DTX4, DZIP1, EDN1, EDN2, EFEMP1, EGFL6, EGFR, ELF5, ELN, EMCN, EN1, ENPP2, EPB41L2, EXTL1, FABP5, FABP5P3, FABP7, FAM107A,
FAM171A1, FAS, FAT1, FBLN1, FBLN2, FBLN5, FCER1A, FERMT1, FERMT2, FHL1, FHOD3, FLNA, FMO2, FNDC3B, FNDC4, FOLH1, FOLH1B, FOLR1, FOXC1, FRZB, FSCN1, FYN, FZD7, GABBR2, GABRE,
GABRP, GAD2, GAL, GALNT12, GALNT3, GBP1, GBP2, GBP3, GEM, GIMAP5, GJB3, GLIPR1, GPM6B, GPR161, GPR171, GPR18, GPR183, GPR19, GRAMD2B, GRB14, GSTA1, GSTA2, GSTA3, GSTA5, GSTP1,
GUCY1A1, GZMA, GZMB, GZMH, GZMK, HACD1, HBB, HBD, HLA-DOB, HLA-DQB1, HLA-DQB2, HLA-DRA, HLA-DRB1, HLA-DRB3, HLA-DRB4, HLA-DRB5, HOXA5, HOXA9, HSD17B2, HSPB2, ICAM1, ICAM2, ICOS, ID1, ID4,
IDO1, IGF1, IGF2BP2, IGF2BP3, IGFBP3, IKZF1, IL12RB2, IL1R2, IL21R, IL27RA, IL2RG, IL33, IL6, IL7R, IMPA2, INAVA, IRAG2, ISG20, ITGA6, ITGA7, ITGB7, ITK, ITM2A, ITM2C, JCHAIN,
JRKL, KCNG1, KCNK5, KCNN4, KHDRBS3, KIT, KLF5, KLF6, KLK10, KLK5, KLK6, KLK7, KLRB1, KLRC4-KLRK1, KLRK1, KRT14, KRT15, KRT16, KRT17, KRT23, KRT5, KRT6A, KRT6B, KRT6C, KRT7,
KRT81, KRT86, KYNU, L1CAM, LAD1, LAMB3, LAMP3, LBP, LBR, LCK, LCN2, LDHB, LEPR, LGALS2, LMO4, LPL, LTB, LTBP1, LTF, LY6D, LY9, LYN, LYVE1, LYZ, MALL,
MAP1B, MAP4K1, MAPRE2, MARCO, MCM5, MEAK7, MEOX2, MET, MFAP2, MFAP4, MFGE8, MIA, MICAL3, MICALL1, MID1, MME, MMP1, MMP14, MMP3, MMP7, MNDA, MPPED2, MPZL2, MRAS, MRC1,
MS4A1, MSN, MT1X, MT2A, MUC16, MYCN, MYH11, MYLK, MZB1, NCOR2, NDRG1, NDRG2, NES, NFIB, NFIL3, NFKBIL1, NINJ2, NKG7, NKX2-5, NLRP1, NMU, NNMT, NPTX2, NSG1, NUDT10,
NUDT11, NUP93, P2RX5, P2RY14, PADI2, PAMR1, PAPSS2, PAX6, PCOLCE2, PDE9A, PDGFRA, PDPN, PDZK1IP1, PECAM1, PELI1, PERP, PFKP, PGBD5, PGRMC1, PHGDH, PIK3CD, PKP1, PLA2G2A, PLA2G4A, PLAAT1,
PLAC8, PLAGL1, PLCH1, PLIN1, PLPP3, PLSCR3, PLTP, PML, POU2AF1, PPP1R16B, PPP1R1A, PRELP, PRKCB, PRKD3, PRKX, PRKY, PROM1, PROS1, PRRX2, PSAT1, PTCH1, PTGER4, PTGFR, PTGIS, PTGS2,
PTK7, PTN, PTP4A3, PTPN22, PTPRC, PTPRCAP, PTPRZ1, PTX3, PVRIG, PYHIN1, RAB23, RAC2, RARRES1, RASGRP2, RBMS1, RBP4, RCAN1, RGCC, RGS2, RIPK4, RIPOR2, RND3, ROPN1, ROPN1B, RRAGD,
RRAS2, RUNX3, RYR1, S100A1, S100A2, S100A7, S100A7A, S100A7P3, S100A8, S100A9, S100B, SAT1, SCRG1, SEL1L3, SELE, SELL, SERPINB5, SERPINE2, SERPING1, SERPINH1, SFN, SFRP1, SFRP4, SH2D1A, SHOX2,
SIT1, SLC16A1, SLC25A37, SLC2A14, SLC2A3, SLC34A2, SLC43A3, SLC6A14, SLC6A15, SLPI, SMCO4, SNCAIP, SOD2, SOSTDC1, SOX10, SOX11, SPIB, SRD5A1, SRGN, SRPX, ST8SIA1, STAP1, STEAP1, STEAP1B, STK10,
STXBP6, SV2B, SVEP1, SYNGR1, SYNM, TAGLN, TAP1, TBX19, TCF7L1, TCF7L2, TCL1A, TDO2, TET3, TFPI, TIE1, TM4SF1, TMEM100, TMEM158, TMEM45A, TMSB15A, TNC, TNFAIP3, TNFAIP8, TNFRSF11B, TNFRSF17,
TNFRSF21, TNFRSF4, TNNI2, TRAF3IP3, TRAT1, TRIM2, TRIM29, TSPAN8, TTLL4, TTYH1, UBE2E3, UGT8, VCAM1, VCAN, VGLL1, VNN1, VPREB3, WARS1, WIF1, WLS, WNT6, WTAP, WWTR1, XCL1, XCL2,
YBX1, YBX3, ZAP70, ZIC1, ZNF532

Gene list: PMC6145927-41467 2018 5729 MOESM6 ESM.xlsx-Breast Phenotype Genesets-SMID BREAST CANCER LUMINAL B DN
Study: PMC6145927
